Transcription factor: TLX2 (T cell leukemia homeobox 2)
Species: Homo sapiens
Database: ChEA3 tissue library, skin
Content: genes co-expressed with the factor in samples of this tissue

Co-expressed genes (300):
DNER, IGHV1OR15-6, FGF2, DDX53, ATP13A3, MRPL49P2, ACOD1, SACS, IL1B, PPIF, MMP3, ANLN, IPO5, SPANXN4, HSPA8, TFRC, PPM1AP1, FRMD3, IPO7, TRBV11-3, GEMIN5, RP11-541M12.3, TOP2A, RPL39P6, SP3P,
NECTIN3, CLIC4, ATAD2, GMNC, BRIP1, RACGAP1, RHOQP1, HOXD8, UAP1, FOXG1, RP11-564D11.3, RAD23BP3, KPNB1, SERPIND1, TMPOP2, UHMK1, RP11-844P9.2, NDC1, NCAPG, PLOD2, TCP1, RNF182, RP11-295D4.7, CORO1C, OR55B1P,
CSE1L, ENC1, CLTC, SSR3, HMMR, RP11-384A12.1, DHFRP1, ERLIN1, CCT2, ERCC6L, TPM4, RRM1, CAPRIN1, KCTD4, CD274, RP13-1032I1.10, CENPI, MCM10, DEPDC1, RP11-566K19.11, AC109631.1, CDCA2, ZNF792, MASTL, ITGB1,
SRGN, CEP55, G0S2, DDX21, ABCE1, PCDHB3, NETO1, TMED7-TICAM2, CTNNAL1, ALCAM, SLCO1B3, H2BC3, NUP155, SRGAP2D, DTL, RP11-715I4.1, DHX9, YWHAQ, ANTXR2, TRIP13, HAS2, TMX2P1, NLRP3, HASPIN, CDC6,
NKX6-1, CDC27, ARL2-SNX15, CCNA2, XRCC5, XPO1, BZW1, UTP20, CCT5, PMCH, BRCA2, CCT4, AC007559.1, SACK1D, KIF11, SGO2, RP13-26D14.2, COX6B1P5, CXCL8, TMEM158, STEAP3, GSPT1, SCRN1, H1-6, PICALM,
CH17-140K24.5, MARCHF11, AK4P1, ETF1, KIF18A, NUP153, PSMD2, RP11-62C3.8, PDSS1, NCEH1, HOXB4, INSYN2B, HSPA4, COX6CP14, TPM1, ACTR3, FSTL1, AHCTF1, TSR1, SLC39A14, SMC4, NCAPH, CDC50A, HSPD1, RFWD3,
MCMBP, PPIHP1, SHCBP1, SUPT4H1P1, OGFRL1, TASOR2, POLQ, PTPN11, IL31RA, PCDHB7, LPXN, NUDCD1, AC073621.2, IPO11, PLK4, NCAPD3, LRPPRC, G3BP1, USP10, CKAP5, NTNG1, MELK, ACSL4, AP000705.6, CIP2A,
TOPBP1, HEATR1, KIF4A, NCAPD2, AC009238.8, URB2, AGPS, RP11-110I1.5, LSM12P1, PTGES3P5, RP11-408I18.9, SERPINE1, BMPER, NALF1, NCBP1, NUP98, LY6K, AOX1, YWHAH, UBE3C, PTDSS1, TPX2, TOR1B, GAD1, GLIPR1,
LRRC59, GMPS, HSPA9, UBA2, NSFP1, DAZL, AURKA, LL0XNC01-138C3.2, RFC3, RP11-598P20.3, TSLIG3A, AFP, PLA2G12AP1, ARHGAP11A, RRAS2, FKBP4, CDC25A, CENPQ, KLHL15, KLHL11, NUDT4B, NUDT4P2, RP11-603J24.9, TUBA1C, C21orf140,
AGPAT5, SLC4A4, RBL1, PRPF4, ESCO2, LAMC1, TNPO1, TRIM55, SHISA3, RB1, SUPT16H, SMURF2, DEK, RP11-294L11.1, DHFR, ECT2, ANAPC1, RP13-685P2.7, BUB1B, FEN1, POFUT1, C1QBP, RP11-423H2.1, DONSON, H4C10P,
BZW1P2, KIF5B, H1-1, DCLRE1B, LYSMD2, MAN2A1, RP11-667M19.4, PRC1, VCP, CCT6A, CKAP2L, MSN, CCT8, RP11-55J15.2, DPY19L1, ATP2B1, MYBL1, VIRMA, HSPH1, EXT2, TTK, RP11-27I1.4, PIP5K1A, EIF2S3B, BIRC2,
KPNA3, POLA2, RRM2, ASB1, USP1, RP11-487E1.2, PPP1CC, NIPA2, AC006449.1, AC006449.2, SETD7, SRSF1, TCF19, EXO1, QSOX2, GSC, NUP205, RANBP6, NAA50, WASH4P, MTREX, HSPA13, GJA3, CLSPN, PNO1
